neuromuscular process
Danio rerio, Gene Ontology annotations

Any process pertaining to the functions of the nervous and muscular systems of an organism.

Identifier: GO:0050905
Synonyms: neuromotor process; neuromuscular physiological process
Parent terms: is a nervous system process
Child terms with annotated genes: startle response (13); musculoskeletal movement (17); neuromuscular process controlling posture (3); neuromuscular process controlling balance (6)
Aspect: biological process
Evidence codes: IBA biological aspect of ancestor; IMP mutant phenotype; ISS sequence or structural similarity

Genes annotated directly (4):
- agtpbp1 (ATP/GTP binding carboxypeptidase 1): involved in, ISS
- mycbp2 (MYC binding protein 2): involved in, ISS
- opa3 (outer mitochondrial membrane lipid metabolism regulator OPA3): involved in, IBA
- snap29 (synaptosome associated protein 29): acts upstream of or within, IMP PMID:30718891

Further genes annotated to more specific terms (38):
- ankfn1a (ankyrin repeat and fibronectin type III domain containing 1a)
- ankfn1b (ankyrin repeat and fibronectin type III domain containing 1b)
- brf2 (BRF2 general transcription factor IIIB subunit)
- chrna1 (cholinergic receptor nicotinic alpha 1 subunit)
- chrne (cholinergic receptor, nicotinic, epsilon)
- chrng (cholinergic receptor, nicotinic, gamma)
- erbb3b (erb-b2 receptor tyrosine kinase 3b)
- fbxo7 (F-box protein 7)
- get1 (guided entry of tail-anchored proteins factor 1)
- glra4a (glycine receptor, alpha 4a)
- maoa (monoamine oxidase a)
- mb (myoglobin)
- mtmr14 (myotubularin related protein 14)
- otofa (otoferlin a)
- otofb (otoferlin b)
- otog (otogelin)
- pcdh15a (protocadherin-related 15a)
- pcdh15b (protocadherin-related 15b)
- psen2 (presenilin 2)
- pth2 (parathyroid hormone 2)
- reep1 (receptor accessory protein 1)
- ryr1a (ryanodine receptor 1a (skeletal))
- slc17a8 (solute carrier family 17 member 8)
- slc18a2 (solute carrier family 18 member 2)
- stac (SH3 and cysteine rich domain)
- stac3 (SH3 and cysteine rich domain 3)
- synm (synemin, intermediate filament protein)
- tcap (titin-cap (telethonin))
- tlcd3ba (TLC domain containing 3Ba)
- tlcd3bb (TLC domain containing 3Bb)
- tnnc2.1 (troponin C2, fast skeletal type, tandem duplicate 1)
- tnni1d (troponin I, skeletal, slow d)
- tnni2a.4 (troponin I type 2a (skeletal, fast), tandem duplicate 4)
- tnni2b.1 (troponin I type 2b (skeletal, fast), tandem duplicate 1)
- trrap (transformation/transcription domain-associated protein)
- ush1c (Usher syndrome 1C)
- ush1ga (Usher syndrome 1Ga (autosomal recessive))
- zc4h2 (zinc finger, C4H2 domain containing)
